# spinocerebellar ataxia type 27

Organism: Homo sapiens
Source: GenCC gene-disease validity submissions

Genes (1):
- FGF14 (fibroblast growth factor 14): moderate (autosomal dominant, Ambry Genetics); supportive (autosomal dominant, Orphanet); strong (autosomal dominant, PanelApp Australia) PMID:12123606 PMID:12489043

Identifier: MONDO:0012247
